neonatal lethality, complete penetrance (part 2 of 2)
Mus musculus, Mouse Genome Informatics, Mammalian Phenotype annotations of single-gene genotypes

death of all organisms of a given genotype in a population within the neonatal period after birth (Mus: P0)

Identifier: MP:0011087
Synonyms: complete neonatal lethality
Parent terms: is a neonatal lethality; is a perinatal lethality, complete penetrance

Genes whose perturbation gives this phenotype, continued:
- Llgl1 (LLGL1 scribble cell polarity complex component): Llgl1<tm1.1Vv>/Llgl1<tm1.1Vv> PMID:15037549
- Lmnb1 (lamin B1): Lmnb1<Gt(XA130)Byg>/Lmnb1<Gt(XA130)Byg> PMID:15232008; Lmnb1<tm1Yxz>/Lmnb1<tm1Yxz> PMID:22116031; Lmnb1<tm2Sgy>/Lmnb1<tm2Sgy> PMID:23650370
- Lmnb2: Lmnb2<tm1Ccof>/Lmnb2<tm1Ccof> PMID:20145110; Lmnb2<tm1Yxz>/Lmnb2<tm1Yxz> PMID:22116031
- Lmo4: Lmo4<tm2Sho>/Lmo4<tm2Sho> PMID:14966286
- Lmx1b: Lmx1b<tm1Rjo>/Lmx1b<tm1Rjo> PMID:9590288
- Lpcat1: Lpcat1<Gt(BC0405)Wtsi>/Lpcat1<Gt(BC0405)Wtsi> PMID:20407208
- Lpl: Lpl<tm1Bres>/Lpl<tm1Bres> PMID:8675619; Lpl<tm1Sem>/Lpl<tm1Sem> PMID:7759497
- Lrp4: Lrp4<mitt>/Lrp4<mitt> PMID:17119023; Lrp4<mte>/Lrp4<mte> PMID:17119023; Lrp4<tm2Her>/Lrp4<tm2Her> PMID:20454682
- Lrp6: Lrp6<tm1.2Vari>/Lrp6<tm1.2Vari> PMID:21924256
- Lrrc32: Lrrc32<tm1Zhli>/Lrrc32<tm1Zhli> PMID:28912269
- Lss (lanosterol synthase): Lss<em1Zhaol>/Lss<em1Zhaol> PMID:34926465
- Ltbp1: Ltbp1<tm1Veto>/Ltbp1<tm1Veto> PMID:17804598; Ltbp1<tm2Veto>/Ltbp1<tm2Veto> PMID:17804598
- Mad2l1bp: Mad2l1bp<tm1.2Itl>/Mad2l1bp<tm1.2Itl> PMID:27374329
- Madd: Madd<tm1Ytk>/Madd<tm1Ytk> PMID:11359932
- Maf: Maf<tm1Gsb>/Maf<tm1Gsb> PMID:10603348
- Mafb (MAF bZIP transcription factor B): Mafb<tm1Jeng>/Mafb<tm1Jeng> PMID:16847325; Mafb<tm1.2Good>/Mafb<tm1.2Good> PMID:24327562; Mafb<tm1.2Mardu>/Mafb<tm1.2Mardu> PMID:33715275
- Magi2: Magi2<tm1Yhat>/Magi2<tm1Yhat> PMID:17438139
- Man1a2: Man1a2<tm1.1Ahe>/Man1a2<tm1.1Ahe> PMID:17121831
- Map1b: Map1b<Gt(IRESBetageo)2Pgr>/Map1b<Gt(IRESBetageo)2Pgr> PMID:11085878
- Mapk6: Mapk6<tm1Melo>/Mapk6<tm1Melo> PMID:19805361
- Mapk8ip3: Mapk8ip3<tm1Plhn>/Mapk8ip3<tm1Plhn> PMID:15572149; Mapk8ip3<tm1.1Ysok>/Mapk8ip3<tm1.1Ysok> PMID:17977657; Mapk8ip3<tm1Plhn>/Mapk8ip3<tm1Plhn> PMID:18324732
- Mast1: Mast1<em1Dak>/Mast1<em1Dak> PMID:30449657
- Matr3: Matr3<em3Tcp>/Matr3<em3Tcp> PMID:33082323; Matr3<em4Tcp>/Matr3<em4Tcp> PMID:33082323; Matr3<em5Tcp>/Matr3<em5Tcp> PMID:33082323
- Mesp2: Mesp2<tm1Ysa>/Mesp2<tm7.1(mespb)Ysa> PMID:11973278; Mesp2<tm1Ysa>/Mesp2<tm1Ysa> PMID:9242490
- Met: Met<tm4Cpo>/Met<tm2Cpo> PMID:12397180; Met<tm2Cpo>/Met<tm2Cpo> PMID:8898205; Met<tm1Cpo>/Met<tm2Cpo> PMID:8898205; 1 more
- Mirc1: Mirc1<tm1.2Tyj>/Mirc1<tm1.2Tyj> PMID:18329372; Mirc1<tm1.3Tyj>/Mirc1<tm1.3Tyj> PMID:18329372
- Mks1: Mks1<tm1a(EUCOMM)Wtsi>/Mks1<tm1a(EUCOMM)Wtsi> PMID:23454480
- Mmut: Mmut<tm1Pai>/Mmut<tm1Pai> PMID:14555645
- Mnx1: Mnx1<tm1Jhk>/Mnx1<tm1Jhk> PMID:10471502; Mnx1<tm1Tmj>/Mnx1<tm1Tmj> PMID:10482234; Mnx1<tm2Tmj>/Mnx1<tm2Tmj> PMID:10482234; 1 more
- Morc3 (microrchidia 3): Morc3<tm1Noin>/Morc3<tm1Noin> PMID:17332504
- Msx1: Msx1<tm1Rilm>/Msx1<tm1Rilm> PMID:7914451; Msx1<tm1Bero>/Msx1<tm1Bero> PMID:9256350
- Musk: Musk<tm1Gdy>/Musk<tm1Gdy> PMID:8653786; Musk<tm1.1Vwi>/Musk<tm1.1Vwi> PMID:16337809
- Mycbp2: Mycbp2<tm1.1Adia>/Mycbp2<tm1.1Adia> PMID:17901218; Mycbp2<m274-4Tpo>/Mycbp2<m274-4Tpo> PMID:19391113
- Mycn: Mycn<tm1Jrt>/Mycn<tm1Jrt> PMID:1577267; Mycn<tm1Nagy>/Mycn<tm2.1Nagy> PMID:9635194
- Myf5: Myf5<tm1Jae>/Myf5<tm1Jae> PMID:1423602; Myf5<tm1(Pdgfa)Sor>/Myf5<tm1(Pdgfa)Sor> PMID:11060232; Myf5<tm2(Pdgfa)Sor>/Myf5<tm2(Pdgfa)Sor> PMID:11060232; 1 more
- Myf6 (myogenic factor 6): Myf6<tm1Thbr>/Myf6<tm1Thbr> PMID:7720708; Myf6<tm1Wb>/Myf6<tm1Wb> PMID:7588068
- Myh10: Myh10<tm2Rsad>/Myh10<tm2Rsad> PMID:9356462
- Mylpf: Mylpf<tm1Jdp>/Mylpf<tm1Jdp> PMID:17356007
- Mymx: Mymx<em1Shcs>/Mymx<em1Shcs> PMID:28569755; Mymx<em2Shcs>/Mymx<em2Shcs> PMID:28569745
- Myog: Myog<tm1Whk>/Myog<tm1Whk> PMID:8393145; Myog<tm1Yin>/Myog<tm1Yin> PMID:8393146; Myog<tm2Whk>/Myog<tm2Whk> PMID:10075840; 2 more
- Myt1 (myelin transcription factor 1): Myt1<tm1.1Ggu>/Myt1<tm1.1Ggu> PMID:17928203
- Myt1l: Myt1l<em1Jdd>/Myt1l<em1Jdd> PMID:34614421; Myt1l<em1Mwer>/Myt1l<em1Mwer> PMID:35538503
- Nabp2: Nabp2<tm1.2Kkha>/Nabp2<tm1.2Kkha> PMID:23408915; Nabp2<tm1.1Schg>/Nabp2<tm1.1Schg> PMID:23459151
- Nalcn: Nalcn<tm1.1Dren>/Nalcn<tm1.1Dren> PMID:17448995
- Nbea: Nbea<Gt(RRK418)Byg>/Nbea<Gt(RRK418)Byg> PMID:19723784; Nbea<Tg(GH1)240BNec>/Nbea<Tg(GH1)240BNec> PMID:15071111
- Ndn: Ndn<tm2Stw>/Ndn<+> PMID:12629158
- Ndst1 (N-deacetylase/N-sulfotransferase (heparan glucosaminyl) 1): Ndst1<tm1Ekf>/Ndst1<tm1Ekf> PMID:10852901; Ndst1<tm1Hgx>/Ndst1<tm1Hgx> PMID:10664446
- Neurog1: Neurog1<tm1And>/Neurog1<tm1And> PMID:9539122
- Nfe2l1: Nfe2l1<tm1Ywk>/Nfe2l1<tm1Ywk> PMID:9501099
- Nfib: Nfib<tm1Hsch>/Nfib<tm1Hsch> PMID:11850179; Nfib<tm1Rmg>/Nfib<tm1Rmg> PMID:15632069
- Nipal4: Nipal4<tm1Akih>/Nipal4<tm1Akih> PMID:29174370
- Nkx2-1: Nkx2-1<tm1Shk>/Nkx2-1<tm1Shk> PMID:8557195; Nkx2-1<tm1Jaw>/Nkx2-1<tm1Jaw> PMID:12829717; Nkx2-1<tm2Rdl>/Nkx2-1<tm2Rdl> PMID:21345181; 2 more
- Nkx3-2: Nkx3-2<tm1.1Tlu>/Nkx3-2<tm1.1Tlu> PMID:10572046; Nkx3-2<tm1Bobh>/Nkx3-2<tm1Bobh> PMID:11523821; Nkx3-2<tm1Tno>/Nkx3-2<tm1Tno> PMID:10886375; 1 more
- Nkx6-1: Nkx6-1<tm1Jlr>/Nkx6-1<tm1Jlr> PMID:10970877; Nkx6-1<tm1Jlr>/Nkx6-1<tm1.2Msan> PMID:23382704
- Nlk (nemo like kinase): Nlk<Gt(RRJ297)Byg>/Nlk<Gt(XN619)Byg> PMID:23719801
- Nmnat2: Nmnat2<Gt(EUCE0262a08)Hmgu>/Nmnat2<Gt(EUCE0262a08)Hmgu> PMID:23082226; Nmnat2<Tn(sb-Tyr)2172.P9KK4BOve>/Nmnat2<Tn(sb-Tyr)2172.P9KK4BOve> PMID:23082226
- Nodal: Nodal<tm1.2Rob>/Nodal<tm3Rob> PMID:12231623
- Npm1: Npm1<Gt(OST331547)Lex>/Npm1<Gt(OST331547)Lex>
- Nr3c1: Nr3c1<tm1Ljm>/Nr3c1<tm1Ljm> PMID:12165507; Nr3c1<tm2.1Gsc>/Nr3c1<tm2.1Gsc> PMID:10357937
- Nr4a2: Nr4a2<tm1Omc>/Nr4a2<tm1Omc> PMID:10506516; Nr4a2<tm1Tpe>/Nr4a2<tm1Tpe> PMID:9092472; Nr4a2<tm1Niko>/Nr4a2<tm1Niko> PMID:9608532
- Nrg1: Nrg1<tm1Lwr>/Nrg1<tm1Lwr> PMID:10707974
- Ntrk2: Ntrk2<tm2.1Ddg>/Ntrk2<tm2.1Ddg> PMID:22196735
- Ntrk3: Ntrk3<tm2.1Ddg>/Ntrk3<tm2.1Ddg> PMID:26687362; Ntrk3<tm3.1(cre/ERT2)Ddg>/Ntrk3<tm3.1(cre/ERT2)Ddg> PMID:26687362
- Nubp1: Nubp1<m1Nisw>/Nubp1<m1Nisw> PMID:23028652
- Oat: Oat<tm1Dva>/Oat<tm1Dva> PMID:7550347
- Olig2 (oligodendrocyte transcription factor 2): Olig2<tm1(cre/Esr1*)Htak>/Olig2<tm1(cre/Esr1*)Htak> PMID:12121626
- Olig3: Olig3<tm1Qiu>/Olig3<tm1Qiu> PMID:18829970
- Orai1: Orai1<tm1Fesk>/Orai1<tm1Fesk> PMID:18952890
- Osr2: Osr2<tm1Pzg>/Osr2<tm1Pzg>
- Otx1: Otx1<tm1Sia>/Otx1<tm1Sia> PMID:9077465
- Otx2: Otx2<tm2(Otx1)Sia>/Otx2<tm2(Otx1)Sia> PMID:9895322; Otx2<tm12.1Asim>/Otx2<tm11Asim> PMID:24234651
- pad: pad/pad
- Pax2: Pax2<1Neu>/Pax2<1Neu> PMID:15012626; Pax2<tm1.1Gdr>/Pax2<tm1.1Gdr> PMID:22410172; Pax2<tm1Gdr>/Pax2<tm1.1Gdr> PMID:22410172
- Pax6: Pax6<Sey-Neu>/Pax6<Sey-Neu> PMID:10451227; Pax6<tm1Pgr>/Pax6<tm1Pgr> PMID:9163426; Pax6<Mhdaaey18>/Pax6<Mhdaaey18>; 1 more
- Pax9: Pax9<tm1Rbal>/Pax9<tm1Rbal> PMID:9732271; Pax9<tm1.1(Osr2)Jian>/Pax9<tm1.1(Osr2)Jian> PMID:21420399
- Pbx3: Pbx3<tm1Mlc>/Pbx3<tm1Mlc> PMID:15466398; Pbx3<tm1.1Og>/Pbx3<tm1.1Og> PMID:18155191
- Pcdhg: Pcdhg<tm2.1Xzw>/Pcdhg<tm2.1Xzw> PMID:19029044; Pcdhg<tm3.1Xzw>/Pcdhg<tm3.1Xzw> PMID:19029044; Pcdhg<tm1.1Tman>/Pcdhg<tm1.1Tman> PMID:22884324; 2 more
- Pdpn: Pdpn<tm1Mcws>/Pdpn<tm1Mcws> PMID:12654292; Pdpn<tm1Bwd>/Pdpn<tm1Bwd> PMID:16738320
- Pds5a (PDS5 cohesin associated factor A): Pds5a<Gt(RRM243)Byg>/Pds5a<Gt(RRM243)Byg> PMID:19412548
- Pds5b: Pds5b<tm1Jmi>/Pds5b<tm1Jmi> PMID:17652350
- Pex11b: Pex11b<tm1Sjg>/Pex11b<tm1Sjg> PMID:12024045
- Pex13: Pex13<tm1.1Crne>/Pex13<tm1.1Crne> PMID:12897163
- Phactr4: Phactr4<humdy>/Phactr4<humdy> PMID:17609112
- Phf14: Phf14<tm1Take>/Phf14<tm1Take> PMID:22730381
- Phf21a: Phf21a<tm1Tba>/Phf21a<tm1Tba> PMID:16684532
- Phox2b: Phox2b<tm2Jbr>/Phox2b<+> PMID:18198276; Phox2b<tm1.1Heno>/Phox2b<+> PMID:22922260; Phox2b<tm2.1Heno>/Phox2b<+> PMID:22922260
- Pip5k1c: Pip5k1c<tm1Pdc>/Pip5k1c<tm1Pdc> PMID:15386003; Pip5k1c<tm2.1Ref>/Pip5k1c<tm2.1Ref> PMID:22976293
- Pitx1: Pitx1<tm1Rsd>/Pitx1<tm1Rsd> PMID:10049363
- Pitx2: Pitx2<tm3.1Jfm>/Pitx2<tm3.1Jfm> PMID:12397115
- Pkd1: Pkd1<tm1Som>/Pkd1<tm1Som> PMID:12140187; Pkd1<tm3.1Jzh>/Pkd1<tm3.1Jzh> PMID:18385665; Pkd1<tm2Jzh>/Pkd1<tm2Jzh> PMID:18385665
- Pkdcc: Pkdcc<tm1Hssk>/Pkdcc<tm1Hssk> PMID:19097194; Pkdcc<tm1.1Mask>/Pkdcc<tm1.1Mask> PMID:19465597; Pkdcc<tm1.2Azun>/Pkdcc<tm1.2Azun> PMID:23792766
- Pkp1: Pkp1<tm2d(KOMP)Wtsi>/Pkp1<tm2d(KOMP)Wtsi> PMID:27033150
- ple (perinatal lethality): ple/ple PMID:2744761
- Plod2: Plod2<tm1.1Krako>/Plod2<tm1.1Krako> PMID:39088537
- Plod3: Plod3<tm2Rmyl>/Plod3<tm2Rmyl> PMID:16467571; Plod3<ugli>/Plod3<ugli> PMID:29208648
- Plxnd1: Plxnd1<tm1Joe>/Plxnd1<tm1Joe> PMID:15239958
- Pnpla1 (patatin-like phospholipase domain containing 1): Pnpla1<tm1.1Fpwr>/Pnpla1<tm1.1Fpwr> PMID:27751867; Pnpla1<tm1Murm>/Pnpla1<tm1Murm> PMID:28248300; Pnpla1<tm1a(KOMP)Wtsi>/Pnpla1<tm1a(KOMP)Wtsi> PMID:28369476
- Podxl: Podxl<tm1Kmn>/Podxl<tm1Kmn> PMID:11435469
- Polb (polymerase (DNA directed), beta): Polb<tm1Koy>/Polb<tm1Koy> PMID:10716939
- Pomgnt2: Pomgnt2<tm1Kkat>/Pomgnt2<tm1Kkat> PMID:24256719
- Pot1b: Pot1b<TgTn(sb-cHS4,Tyr)2325D-8c1aOve>/Pot1b<TgTn(sb-cHS4,Tyr)2325D-8c1aOve>
- Pou2f2: Pou2f2<tm1Bal>/Pou2f2<tm1Bal> PMID:14978099; Pou2f2<tm1Lmc>/Pou2f2<tm1Lmc> PMID:14978099; Pou2f2<tm1Bal>/Pou2f2<tm1Bal> PMID:8096198
- Pou3f3: Pou3f3<tm1Rmc>/Pou3f3<tm1Rmc> PMID:11859196; Pou3f3<tm1Tno>/Pou3f3<tm1Tno> PMID:12925600
- Pou4f1: Pou4f1<tm1Nat>/Pou4f1<tm1Nat> PMID:8876243; Pou4f1<tm1Rsd>/Pou4f1<tm1Rsd> PMID:8955272
- Ppil1: Ppil1<em3Jgg>/Ppil1<em3Jgg> PMID:33220177
- Ppme1: Ppme1<tm1Crv>/Ppme1<tm1Crv> PMID:18596935
- Ppp1r15b: Ppp1r15b<tm1Dron>/Ppp1r15b<tm1Dron> PMID:19181853
- Pptc7: Pptc7<em1Pagd>/Pptc7<em1Pagd> PMID:31324765; Pptc7<em2Pagd>/Pptc7<em2Pagd> PMID:31324765
- Prdm12: Prdm12<tm1Ejbd>/Prdm12<tm1Ejbd> PMID:30917309
- Prdm16: Prdm16<csp1>/Prdm16<csp1> PMID:20007998
- Proc: Proc<tm1Fjc>/Proc<tm1Fjc> PMID:9788960
- Prrx1: Prrx1<tm1Tex>/Prrx1<tm1Tex> PMID:10664157; Prrx1<tm1Jfm>/Prrx1<tm1Jfm> PMID:15117820
- Psen1: Psen1<tm1Hko>/Psen1<tm1Hko> PMID:11262239; Psen1<tm1Shn>/Psen1<tm1Shn> PMID:9160754
- Ptbp2: Ptbp2<tm1.1Rbd>/Ptbp2<tm1.1Rbd> PMID:22802532; Ptbp2<tm1.2Dblk>/Ptbp2<tm1.2Dblk> PMID:24448406
- Ptf1a: Ptf1a<tm1.1(cre)Cvw>/Ptf1a<tm1.1(cre)Cvw> PMID:18198335; Ptf1a<tm2Macd>/Ptf1a<tm2Macd> PMID:18198335; Ptf1a<tm1Pkwe>/Ptf1a<tm1Pkwe> PMID:9851981
- Ptges3: Ptges3<Gt(RST271)Byg>/Ptges3<Gt(RST271)Byg> PMID:17000766; Ptges3<Gt(W069F07)Wrst>/Ptges3<Gt(W069F07)Wrst> PMID:17000766
- Pth1r: Pth1r<tm1Hmk>/Pth1r<tm1Hmk> PMID:10696074
- Pthlh: Pthlh<tm1Fbe>/Pthlh<tm1Fbe> PMID:14751559
- Rabgef1: Rabgef1<tm2Glli>/Rabgef1<tm2Glli> PMID:15235600
- Rapsn: Rapsn<em1Gan>/Rapsn<em1Gan> PMID:31549961
- Rarres1: Rarres1<tm1d(KOMP)Wtsi>/Rarres1<tm1d(KOMP)Wtsi> PMID:35541897
- Rc3h1 (RING CCCH (C3H) domains 1): Rc3h1<tm1.2Mass>/Rc3h1<tm1.2Mass> PMID:21844204
- Rcn3: Rcn3<tm1Rzm>/Rcn3<tm1Rzm> PMID:26252542
- Ret: Ret<tm1Cos>/Ret<tm1Cos> PMID:7595168; Ret<tm2Cos>/Ret<tm2Cos> PMID:10675330; Ret<tm1Jmi>/Ret<tm1Jmi> PMID:11641220; 2 more
- Rfx4: Rfx4<m269Asp>/Rfx4<m269Asp> PMID:19887680
- Rhot1: Rhot1<tm1.2Jmsu>/Rhot1<tm1.2Jmsu> PMID:25136135; Rhot1<tm1d(EUCOMM)Wtsi>/Rhot1<tm1d(EUCOMM)Wtsi> PMID:27705781
- Ripply2: Ripply2<tm1.1Ysa>/Ripply2<tm1.1Ysa> PMID:17360776; Ripply2<tm1Asas>/Ripply2<tm1Asas> PMID:17531978
- Ripply3: Ripply3<tm1Sjt>/Ripply3<tm1Sjt> PMID:21177346
- Robo3: Robo3<tm1Matl>/Robo3<tm1Matl> PMID:20680010
- Ror1: Ror1<tm1Ymi>/Ror1<tm1Ymi> PMID:11713269
- Ror2: Ror2<tm1Ymi>/Ror2<tm1Ymi> PMID:10651906
- Rpgrip1l: Rpgrip1l<tm1Urt>/Rpgrip1l<tm1Urt> PMID:17558409
- Rraga: Rraga<tm1.1Dmsa>/Rraga<tm1.1Dmsa> PMID:23263183
- Rspo2: Rspo2<tm1Suda>/Rspo2<tm1Suda> PMID:19233133
- Rtl1: Rtl1<tm1Fuis>/Rtl1<+> PMID:18176565
- Rufy3: Rufy3<tm1.1Migar>/Rufy3<tm1.1Migar> PMID:29089386
- Runx2: Runx2<tm1Kish>/Runx2<tm1Kish> PMID:9182763; Runx2<tm1Mjo>/Runx2<tm1Mjo> PMID:9182764; Runx2<tm1Hkiy>/Runx2<tm1Hkiy> PMID:25244033
- Ryr1: Ryr1<tm1Tno>/Ryr1<tm1Tno> PMID:7515481; Ryr1<tm1.1Dhm>/Ryr1<tm1.1Dhm> PMID:18003898
- Safb: Safb<tm1So>/Safb<tm1So> PMID:15798188
- Sall1: Sall1<tm1Ryn>/Sall1<tm1Ryn> PMID:11688560; Sall1<tm2Ryn>/Sall1<tm2Ryn> PMID:11688560
- Sall3: Sall3<tm1Apm>/Sall3<tm1Apm> PMID:15282310
- Scd2: Scd2<tm1Myz>/Scd2<tm1Myz> PMID:16118274
- Scn9a: Scn9a<tm1.1Jwo>/Scn9a<tm1.1Jwo> PMID:15314237; Scn9a<tm1Dgen>/Scn9a<tm1Dgen> PMID:25188265
- Scnn1a: Scnn1a<tm1Rss>/Scnn1a<tm1Rss> PMID:8589728
- Scnn1b: Scnn1b<tm1Wsh>/Scnn1b<tm1Wsh> PMID:9990092
- Scube1: Scube1<tm1Rbya>/Scube1<tm1Rbya> PMID:18303018
- Sec23b: Sec23b<Gt(AD0407)Wtsi>/Sec23b<Gt(AD0407)Wtsi> PMID:22745161; Sec23b<tm1a(EUCOMM)Wtsi>/Sec23b<tm1a(EUCOMM)Wtsi> PMID:22745161; Sec23b<tm1b(EUCOMM)Wtsi>/Sec23b<tm1b(EUCOMM)Wtsi> PMID:22745161
- Sema4c: Sema4c<tm1Matl>/Sema4c<tm1Matl> PMID:21122816
- Sestd1: Sestd1<tm1.1Bnrc>/Sestd1<tm1.1Bnrc> PMID:23696638
- Sfn: Sfn<Er>/Sfn<Er> PMID:479550
- Shh: Shh<tm1Amc>/Shh<tm1Amc> PMID:15305287; Shh<tm1Ptch>/Shh<tm1Ptch> PMID:15075292; Shh<Dsh>/Shh<Dsh> PMID:8270769; 1 more
- Sim1: Sim1<tm1Fan>/Sim1<tm1Fan> PMID:9784500
- Sin3b: Sin3b<tm1.2Rdp>/Sin3b<tm1.2Rdp> PMID:18332431
- Six2: Six2<tm1Gco>/Six2<tm1Gco> PMID:17036046; Six2<tm1(tTA,tetO-EGFP/cre)Amc>/Six2<tm1(tTA,tetO-EGFP/cre)Amc> PMID:18682239; Six2<tm2(cre/ERT2)Amc>/Six2<tm2(cre/ERT2)Amc> PMID:18682239; 2 more
- Skor2: Skor2<tm1Yono>/Skor2<tm1Yono> PMID:24491816
- Slc12a5: Slc12a5<tm1Tjj>/Slc12a5<tm1Tjj> PMID:11395011
- Slc17a6: Slc17a6<tm1Lex>/Slc17a6<tm1Lex> PMID:17108179; Slc17a6<tm1.1Kldr>/Slc17a6<tm1.1Kldr> PMID:17122055; Slc17a6<tm1.2Jder>/Slc17a6<tm1.2Jder> PMID:23136427
- Slc18a2 (solute carrier family 18 (vesicular monoamine), member 2): Slc18a2<tm1Kmo>/Slc18a2<tm1Kmo> PMID:11463816
- Slc18a3 (solute carrier family 18 (vesicular monoamine), member 3): Chat/Slc18a3<tm1.1Vpra>/Chat/Slc18a3<tm1.1Vpra> PMID:19635813
- Slc23a2: Slc23a2<tm1Nbm>/Slc23a2<tm1Nbm> PMID:11984597
- Slc27a4: Slc27a4<wrfr>/Slc27a4<wrfr> PMID:12697906; Slc27a4<tm1Wsr>/Slc27a4<tm1Wsr> PMID:12821645; Slc27a4<tm1.1Wsr>/Slc27a4<tm1.1Wsr> PMID:12821645; 1 more
- Slc32a1: Slc32a1<tm1Yyan>/Slc32a1<tm1Yyan> PMID:17418495
- Slc35d1: Slc35d1<tm1Hko>/Slc35d1<tm1Hko> PMID:17952091
- Slc5a3: Slc5a3<tm1Gtb>/Slc5a3<tm1Gtb> PMID:12582158
- Slc6a9: Slc6a9<tm1Betz>/Slc6a9<tm1Betz> PMID:14622582; Slc6a9<tm1Jtc>/Slc6a9<tm1Jtc> PMID:15159536
- Slc7a1: Slc7a1<tm1Rbmn>/Slc7a1<tm1Rbmn> PMID:9106662
- Slco2a1: Slco2a1<tm1.2Vsch>/Slco2a1<tm1.2Vsch> PMID:20083684
- sll1: sll1/Y
- Smoc1: Smoc1<tm1a(EUCOMM)Wtsi>/Smoc1<tm1a(EUCOMM)Wtsi> PMID:21750680
- Snap25 (synaptosomal-associated protein 25): Snap25<tm1Mcw>/Snap25<tm1Mcw> PMID:11753414
- Snapin: Snapin<tm1Zhs>/Snapin<tm1Zhs> PMID:16280592
- Snrk: Snrk<tm1Rra>/Snrk<tm1Rra> PMID:25505152
- Sox10: Sox10<tm6(Sox100B)Weg>/Sox10<tm6(Sox100B)Weg> PMID:20144603; Sox10<tm8.1Weg>/Sox10<tm8.1Weg> PMID:29361054
- Sox11: Sox11<tm1Weg>/Sox11<tm1Weg> PMID:15254231; Sox11<tm1.2Llei>/Sox11<tm1.2Llei> PMID:23483698
- Sox18: Sox18<Ragl>/Sox18<Ragl> PMID:12748961
- Sox2: Sox2<tm1Lpev>/Sox2<tm3Lpev> PMID:17015430; Sox2<tm1Lpev>/Sox2<tm2Lpev> PMID:17522155; Sox2<tm2Lpev>/Sox2<tm3Lpev> PMID:17522155
- Sox5: Sox5<tm1Vlf>/Sox5<tm1Vlf> PMID:11702786; Sox5<tm2.1Vlf>/Sox5<tm2.1Vlf> PMID:18543318; Sox5<Tn(sb-lacZ,GFP)IF2.OR123Jtak>/Sox5<Tn(sb-lacZ,GFP)IF2.OR123Jtak> PMID:16179923
- Sox9: Sox9<tm1Crm>/Sox9<+> PMID:11371614; Sox9<tm1.1Gsr>/Sox9<+> PMID:11857796
- Sp3: Sp3<tm1Sus>/Sp3<tm1Sus> PMID:10675334
- Sp7: Sp7<tm1Crm>/Sp7<tm1Crm> PMID:11792318
- Spag17: Spag17<tm1d(KOMP)Wtsi>/Spag17<tm1d(KOMP)Wtsi> PMID:23418344
- Spi1: Spi1<tm1Kast>/Spi1<tm1Kast> PMID:14739214; Spi1<tm1.3Nutt>/Spi1<tm1.3Nutt> PMID:15867096; Spi1<tm1Ram>/Spi1<tm1Ram> PMID:8896458
- Spin1: Spin1<tm1.2Rosc>/Spin1<tm1.2Rosc> PMID:29168801
- Spink5: Spink5<tm1Drh>/Spink5<tm1Drh> PMID:15590704; Spink5<tm1Hov>/Spink5<tm1Hov> PMID:15619623; Spink5<Tn(Pgk2-sb10,sb-Tyr)1498Ove>/Spink5<Tn(Pgk2-sb10,sb-Tyr)1498Ove> PMID:15466487
- Spop: Spop<tm1a(KOMP)Mbp>/Spop<tm1a(KOMP)Mbp> PMID:27930311; Spop<tm1d(KOMP)Mbp>/Spop<tm1d(KOMP)Mbp> PMID:27930311
- Spta1: Spta1<sph>/Spta1<sph> PMID:14451913
- srn: srn/srn
- Srsf10: Srsf10<tm1Jalm>/Srsf10<tm1Jalm> PMID:19386262
- srt: srt/srt PMID:11818962
- Ssr1: Ssr1<Gt(ble-lacZl)16Brr>/Ssr1<Gt(ble-lacZl)16Brr> PMID:17015483
- Ssr3: Ssr3<tm1Ryn>/Ssr3<tm1Ryn> PMID:21246656
- St14: St14<tm1Bug>/St14<tm1Bug> PMID:16983341; St14<Gt(XM184)Byg>/St14<Gt(XM184)Byg> PMID:16983341
- Stac3: Stac3<tm1a(KOMP)Wtsi>/Stac3<tm1a(KOMP)Wtsi> PMID:23626854; Stac3<tm1a(KOMP)Wtsi>/Stac3<tm1a(KOMP)Wtsi> PMID:23818578
- Stk40: Stk40<tm1Nju>/Stk40<tm1Nju> PMID:23293024
- Stxbp1: Stxbp1<tm1Sud>/Stxbp1<tm1Sud> PMID:10657302
- Suco: Suco<Gt(KST050)Byg>/Suco<Gt(KST050)Byg> PMID:20440000
- Sulf2: Sulf2<tm1Mmas>/Sulf2<tm1Mmas> PMID:22298771
- Szt1: Szt1/Szt1 PMID:12700166
- t: t<w73lab>/t<w73lab> PMID:15822604
- Tacc3 (transforming, acidic coiled-coil containing protein 3): Tacc3<tm1Tno>/Tacc3<tm1Tno> PMID:17359303
- Tbx1 (T-box 1): Tbx1<tm1Dsr>/Tbx1<tm1Dsr> PMID:15469978; Tbx1<tm1.1Dsr>/Tbx1<tm1.1Dsr> PMID:15469978; Tbx1<tm1Pa>/Tbx1<tm1Pa> PMID:11242110; 1 more
- Tbx10: Tbx10<Dc>/Tbx10<Dc> PMID:5297683
- Tbx15: Tbx15<tm1Akis>/Tbx15<tm1Akis> PMID:15652702
- Tbx18: Tbx18<tm1Akis>/Tbx18<tm1Akis> PMID:15155583; Tbx18<tm1.1Akis>/Tbx18<tm1.1Akis> PMID:15155583; Tbx18<tm1.1Mwmy>/Tbx18<tm1.1Mwmy> PMID:24016759
- Tcf15: Tcf15<tm1Eno>/Tcf15<tm1Eno> PMID:8955271
- Tcf21: Tcf21<tm1Eno>/Tcf21<tm1Eno> PMID:10944221; Tcf21<tm1Jrt>/Tcf21<tm1Jrt> PMID:10572052; Tcf21<tm2Eno>/Tcf21<tm2Eno> PMID:10944221; 1 more
- Tcf4: Tcf4<tm1Zhu>/Tcf4<tm1Zhu> PMID:17878293
- Tcf7l1: Tcf7l1<tm1.1Bjme>/Tcf7l1<tm1.1Bjme> PMID:22573616
- Tcf7l2: Tcf7l2<tm1Cle>/Tcf7l2<tm1Cle> PMID:9697701; Tcf7l2<tm1.1(EGFP/cre)Mrc>/Tcf7l2<tm1.1(EGFP/cre)Mrc> PMID:21383188; Tcf7l2<tm2.2Mrc>/Tcf7l2<tm2.2Mrc> PMID:21383188; 3 more
- Tcof1: Tcof1<tm1Mjd>/Tcof1<+> PMID:10888597; Tcof1<tm1Mjd>/Tcof1<+> PMID:16938878
- Tctn3 (tectonic family member 3): Tctn3<tm1.2Blnw>/Tctn3<tm1.2Blnw> PMID:28800946
- Tfap2b: Tfap2b<tm1Rbu>/Tfap2b<tm1Rbu> PMID:9271117; Tfap2b<em1Fenli>/Tfap2b<em1Fenli> PMID:29804851
- Tgfb2 (transforming growth factor, beta 2): Tgfb2<tm1Doe>/Tgfb2<tm1Doe> PMID:11784073
- Tgfb3 (transforming growth factor, beta 3): Tgfb3<tm1Jhg>/Tgfb3<tm1Jhg> PMID:7493022; Tgfb3<tm1Doe>/Tgfb3<tm1Doe> PMID:7493021
- Tgm1: Tgm1<tm1Kfyn>/Tgm1<tm1Kfyn> PMID:9448282
- Th (tyrosine hydroxylase): Th<tm1Tna>/Th<tm1Tna> PMID:7592982
- Thap11: Thap11<em1Poche>/Thap11<em1Poche> PMID:35013307
- Tie1: Tie1<tm1Sato>/Tie1<tm1Sato> PMID:7596437
- Tlx3: Tlx3<tm1Sjk>/Tlx3<tm1Sjk> PMID:10700185
- Tmem38b: Tmem38b<tm1Hta>/Tmem38b<tm1Hta> PMID:19515693
- Tmem94: Tmem94<em1Mcvm>/Tmem94<em1Mcvm> PMID:30526868
- Tnnt3: Tnnt3<tm2a(KOMP)Wtsi>/Tnnt3<tm2a(KOMP)Wtsi> PMID:23775847
- Tnrc6c: Tnrc6c<Gt(IST11346C2)Tigm>/Tnrc6c<Gt(IST11346C2)Tigm> PMID:28811219
- Top2b: Top2b<tm1Jcw>/Top2b<tm1Jcw> PMID:10615047; Top2b<tm2.1Jcw>/Top2b<tm2.1Jcw> PMID:12773624
- Tor1a: Tor1a<tm1Wtd>/Tor1a<tm1Wtd> PMID:16364897; Tor1a<tm2Wtd>/Tor1a<tm2Wtd> PMID:16364897; Tor1a<tm2Wtd>/Tor1a<tm2Wtd> PMID:22393392
- Trip11: Trip11<Gt(AJ0490)Wtsi>/Trip11<Gt(AJ0490)Wtsi> PMID:19112494; Trip11<m1Mawa>/Trip11<m1Mawa> PMID:20089971
- Trp53bp2: Trp53bp2<tm1Xlu>/Trp53bp2<tm1Xlu> PMID:27447114
- Trp63: Trp63<tm1Fmc>/Trp63<tm1Fmc> PMID:10227294; Trp63<tm2Brd>/Trp63<tm2Brd> PMID:10227293; Trp63<tm1Brd>/Trp63<tm1Brd> PMID:10227293; 3 more
- Trps1: Trps1<tm1.1Shiv>/Trps1<tm1.1Shiv> PMID:12446778; Trps1<tm1Shiv>/Trps1<tm1Shiv> PMID:12446778; Trps1<tm1Ymur>/Trps1<tm1Ymur> PMID:17997399; 1 more
- Tshz1: Tshz1<tm1Core>/Tshz1<tm1Core> PMID:17586487; Tshz1<tm1Garr>/Tshz1<tm1Garr> PMID:24487590; Tshz1<tm1Garr>/Tshz1<tm2.2Garr> PMID:24487590
- Tshz3: Tshz3<tm1Lafa>/Tshz3<tm1Lafa> PMID:18776146
- Ttl: Ttl<tm1Wehl>/Ttl<tm1Wehl> PMID:15899979
- Tubb3: Tubb3<tm1.1Ece>/Tubb3<tm1.1Ece> PMID:20074521
- Twist1: Twist1<Ska10>/Twist1<Ska10> PMID:15030764
- Tyr: Tyr<c-10R75M>/Tyr<c-10R75M> PMID:7117820; Tyr<c-112K>/Tyr<c-112K> PMID:7117820; Tyr<c-14CoS>/Tyr<c-14CoS> PMID:7117820; 5 more
- Ubr4: Ubr4<Tg(Tyr)2393A-1Ove>/Ubr4<Tg(Tyr)2393A-1Ove>
- Unc13a: Unc13a<tm1Bros>/Unc13a<tm1Bros> PMID:10440375; Unc13a<tm2Bros>/Unc13a<tm2Bros> PMID:17267576; Unc13a<tm2Bros>/Unc13a<tm2Bros> PMID:11792326
- Unc80: Unc80<em1Dren>/Unc80<em1Dren> PMID:32620897; Unc80<em2Dren>/Unc80<em2Dren> PMID:32620897
- Usp24: Usp24<Gt(XB614)Byg>/Usp24<Gt(XB614)Byg> PMID:33355202
- Vamp2: Vamp2<tm1Sud>/Vamp2<tm1Sud> PMID:11691998
- Vcan: Vcan<tm2Hwat>/Vcan<tm2Hwat> PMID:22692047
- Vm: Vm/Vm
- Vsx2: Vsx2<tm1.1(DTA)Kash>/Vsx2<+> PMID:18940589
- Wdr91: Wdr91<tm1.1Bcgen>/Wdr91<tm1.1Bcgen> PMID:28860274
- Wfdc2: Wfdc2<em1Fcw>/Wfdc2<em1Fcw> PMID:31780266
- Wnt1: Wnt1<tm1Brd>/Wnt1<tm1Brd> PMID:2205396
- Wnt11: Wnt11<tm1Amc>/Wnt11<tm1Amc> PMID:12783789
- Wnt4: Wnt4<tm1Amc>/Wnt4<tm1Amc> PMID:7990960; Wnt4<tm1.2Bhr>/Wnt4<tm1.2Bhr> PMID:21490063
- Wnt5a: Wnt5a<tm1Amc>/Wnt5a<tm1Amc> PMID:10021340
- Wnt7b: Wnt7b<tm1Eem>/Wnt7b<tm1Eem> PMID:12361974
- Wnt9a: Wnt9a<tm1.1Chha>/Wnt9a<tm1.1Chha> PMID:16818445; Wnt9a<tm2Chha>/Wnt9a<tm2Chha> PMID:16818445
- Wt1: Wt1<tm1Jae>/Wt1<tm1Jae> PMID:10469569; Wt1<tm1Asc>/Wt1<+> PMID:11509181; Wt1<tm1Asc>/Wt1<tm1Asc> PMID:11509181; 1 more
- Xrcc2: Xrcc2<tm1Jtk>/Xrcc2<tm1Jtk> PMID:11118202
- Ybx1: Ybx1<tm1Ley>/Ybx1<tm1Ley> PMID:15899865
- Yy1: Yy1<tm1Yshi>/Yy1<tm2Yshi> PMID:16611997
- Zbtb18: Zbtb18<tm1Haok>/Zbtb18<tm1Haok> PMID:19409883
- Zc4h2: Zc4h2<em1.1Yqd>/Y PMID:31336385; Zc4h2<em1.1Yqd>/Zc4h2<em1.1Yqd> PMID:31336385
- Zeb1: Zeb1<Tw>/Zeb1<Tw> PMID:13539273; Zeb1<Tw>/Zeb1<Tw> PMID:10669096; Zeb1<tm2Yhi>/Zeb1<tm2Yhi> PMID:9389660; 1 more
- Zfand5: Zfand5<Gt(ROSA)72Sor>/Zfand5<Gt(ROSA)72Sor> PMID:17143286
- Zfhx4: Zfhx4<tm1.1Rnis>/Zfhx4<tm1.1Rnis> PMID:34732852
- Zfp503 (zinc finger protein 503): Zfp503<tm1.1Lif>/Zfp503<tm1.1Lif> PMID:32170006
- Zfp516: Zfp516<Gt(A044B05)Wrst>/Zfp516<Gt(A044B05)Wrst> PMID:25578880
- Zfp750: Zfp750<tm1b(EUCOMM)Wtsi>/Zfp750<tm1b(EUCOMM)Wtsi> PMID:37115925
- Zic5: Zic5<tm1Sia>/Zic5<tm1Sia> PMID:15736266
- Zswim8: Zswim8<em1Jtm>/Zswim8<em1Jtm> PMID:37553261
